lung rudiment vascular element
Mus musculus, Alliance of Genome Resources curated wild-type expression

Identifier: EMAPA:36010
Parent terms: is a lung vascular element; part of lung rudiment
Child terms with annotated genes: left lung rudiment vascular element (2); right lung rudiment vascular element (2)
Aspect: anatomical structure

Genes expressed here (3):
- Vezf1 (vascular endothelial zinc finger 1): (TS17, RNA in situ) PMID:9986727
- Pecam1 (platelet/endothelial cell adhesion molecule 1): (TS15, immunohistochemistry) PMID:8937744; (TS16, immunohistochemistry) PMID:11748292
- Cav1 (caveolin 1, caveolae protein): (TS16, immunohistochemistry) PMID:11748292

Further genes annotated to more specific terms (1):
- Sgk1 (serum/glucocorticoid regulated kinase 1)
